# D-ribose metabolic process

Organism: Macaca mulatta
Source: Gene Ontology annotations
Aspect: biological process
Evidence codes: IBA biological aspect of ancestor; IEA electronic annotation

The chemical reactions and pathways involving D-ribose (ribo-pentose). As beta-D-ribofuranose, D-ribose forms the glycose group of all ribonucleosides, ribonucleotides and ribonucleic acids, and also of ribose phosphates, various glycosides, some coenzymes and some forms of vitamin B12.

Genes annotated directly (2):
- RBKS (ribokinase): involved in, IEA
- RPIA (ribose 5-phosphate isomerase A): involved in, IBA

Further genes annotated to more specific terms (1):
- NUDT5 (nudix hydrolase 5)

Identifier: GO:0006014
Synonyms: D-ribose metabolism
Parent terms: is a pentose metabolic process
Child terms with annotated genes: D-ribose catabolic process (2)
